# Glutamatergic synapse

Organism: Homo sapiens
Source: miEAA, miRPathDB KEGG mature

microRNAs (7):
- hsa-miR-219b-5p
- hsa-miR-4711-5p
- hsa-miR-4740-5p
- hsa-miR-585-3p
- hsa-miR-6786-3p
- hsa-miR-6816-3p
- hsa-miR-9-3p
